Curated Gene Ontology annotations of one organism
Evidence codes: ISS sequence or structural similarity

host cell Golgi membrane (cellular component, GO:0044178)
- L6 (Golgi anti-apoptotic protein): located in, ISS

Organism: Vaccinia virus LC16M8
